Gene list: PMC6813278-Table 5.XLSX-NB KIT-data Set KIT
Species: Homo sapiens
Database: Enrichr library Rummagene kinases
Study: PMC6813278
Set type: gene sets mined from supplementary tables of open-access papers
Resource: https://rummagene.com/

Genes (144):
GAL, PDE8B, GRIP2, RAPGEF6, TRIM71, ATP8A1, NR2C2AP, CACNA2D3, TRIM55, JPH1, ZNF667, HID1, CHODL, HS3ST2, CORO2A, SLC25A38, NRCAM, SLC32A1, EPHB3, RUNDC3B, ATP6V1G2, PTPN5, GAR1, NOS1, SENP7,
ANKFN1, SLC30A3, RHOU, ITGA8, TMEM158, HIF1A, SLC25A3, JAM3, SUSD5, PLCL1, MAOA, SCN9A, RET, NOX4, GNAI1, GABRA5, TMEM255A, CITED1, PAG1, FBXW9, LTA4H, DLL3, MTX3, AGPS, DSEL,
ADAMTS17, XKR4, DUSP4, KIF5C, CDH22, PNKP, POGLUT3, BRICD5, DIPK1A, TMEM100, CASZ1, PRMT3, ABCA12, CROT, BEGAIN, BEND5, KHDC1, RBFOX1, KCND2, RND3, HIGD2B, CNTNAP2, IL7, LRRN1, HAPLN4,
TMOD2, LRRN3, OSBPL3, CD44, BEND4, ZNRD2, HIGD2A, ZDHHC18, DPY19L3, SIX2, CRABP1, ARGLU1, DOCK4, SLCO3A1, ATP10D, KXD1, DLC1, CNTN1, GLDC, NFIB, KIF9, RAB6B, TMEM231, PUS7, VAX2,
CYTH1, NTRK1, LCOR, NMU, CLNS1A, CA12, APBA2, TMEM178B, DDX5, KRT19, NEURL1, CDIN1, DTNA, NEU3, SEC31B, DDX10, ZNF804A, ALCAM, HECTD2, ADRB2, KHDC1L, WDR12, ELAVL4, PTH1R, METTL1,
PRKCB, PHGDH, NT5DC3, ZFPM2, POLR1G, CCBE1, STMN4, GPR85, OXCT2, TAFA5, SLC18A2, FAM43B, SGPL1, EBF1, ARHGEF10L, INTU, HECW1, PFKM, PENK
